ZNF780A (zinc finger protein 780A)
Homo sapiens, ChEA3 tissue library, adipose

Content: genes co-expressed with the factor in samples of this tissue

Co-expressed genes (300):
BRWD1, ZNF141, KANSL1L, B4GALNT2, ZNF292, BLTP1, CAPS2, DDHD1, MKLN1, XRN1, ZNF780B, RIF1, ATF7IP, INO80D, CLASP2, TTC21B, VPS13C, EFCAB13, SMAD2, MCM9, PUS7L, ZNF429, PLEKHA5, ZNF280D, CFAP69,
ZNF808, SHPRH, CHD9, SCAF11, ZNF451, RBMS3, ZNF708, ZNF611, NPAT, FRYL, FMO5, VPS13A, ZNF493, MDM4, ELK4, ZNF621, BAZ2B, BDP1, ATAD2B, LYST, SMG1, CRYBG3, ALPK1, ZBTB37, PRDM5,
IGFL4, ADAM32, ERVW-1, EFHC1, TRAPPC3L, ZNF736, PHF3, TIGD1, AVL9, SETX, ZC3H6, EPC1, GPATCH2L, ZNF264, ZNF471, ATG2B, PCM1, HERC1, RP11-646I6.3, SPICE1, DDX6, HYCC2, AMN1, PHC3, PFN1P2,
MCPH1, DIAPH2, NSD3, ZNF626, TOGARAM1, ANKRD26, CEP162, ZNF555, CTD-2554C21.2, UBR5, SPG11, MLH3, USP45, ABCA6, BRAF, CCDC169, NOTCH2NLA, FCRL5, TMEM161B, AKAP9, N4BP2L2, SLC22A25, TUT4, CPLANE1, CCDC171,
THSD7A, ZBTB44, CEP350, AKAP11, BRWD3, KDM5A, USF3, TASOR, FBXO15, CSPP1, RUFY2, TRDMT1, EDRF1, ANKRD20A19P, TPH2, AGO3, LPP, SERPINA10, PGBD2, MON2, KCNV1, GAB1, LHFPL5, SLFN12L, ZNF782,
ZEB2, TBL1XR1, HIPK3, ICE1, ATRX, KMT2C, USP34, APLF, ALMS1, KIAA0825, NRDE2, SLC30A4, MAGI2, POU2F1, CARINH, ZNF675, LRIG2, MYCBP2, ADGB, ZNF347, ARHGAP5, VCPIP1, AP002962.1, CYP46A1, DMXL1,
NFX1, MAP3K2, USP31, TEX35, ATM, N4BP2, HELZ, UBN2, ZNF431, ERCC6L2, MPV17L, GALR1, SOX5, DIP2C-AS1, TMEM106B, CCSER1, TULP4, ZNF595, MAML2, WDFY3, ZNF208, ZNF776, PIKFYVE, DICER1, GIGYF2,
SCAPER, ARHGAP15, ZNF841, NBPF19, ASB4, BIRC6, CSMD3, MED13L, PHF20L1, GCSAML, ZNF714, ZBTB10, CEP152, RABGAP1L, EFCAB6, RP11-1023L17.1, ASH1L, ZNF529, SCAI, RP11-9J18.1, BX004987.1, VPS13D, CCDC30, SCLT1, CLOCK,
POLK, FANCM, TEX9, ZNF791, NF1, THUMPD1, THADA, WHAMMP3, ZSCAN30, ZNF236, UTRN, RP11-454F8.2, SECISBP2, RP11-749H20.3, GPR155, UBR3, PXYLP1, CHP2, SBF2, ZNF470, TRIP11, PPP6R3, AL354822.1, RP11-453N18.1, ABCA9,
ZNF250, ZNF790, ZNF441, SBNO1, FBXL4, ZNF91, RP11-124L9.2, ZNF417, CH17-472G23.4, FGD4, POTEC, AKR1B15, DMD, ZNF765, KDM4C, CHD6, QSER1, ZNF480, SGK3, FGF13, RELCH, DYNAP, ZNF800, HLA-DPB2, EPPIN,
AQR, ZNF407, RELL1, GOLGB1, PPIP5K2, BRD10, RP11-551L14.4, ANKRD36, LOC100421166, PCDH9, DPH6, DZIP3, MAK, ATL3, CTD-2245F17.3, EFCAB5, SDCCAG8, RBM12B, XRCC2, CYB5R4, PLCB1, ITSN2, HOOK3, TRPM7, DGKH,
CCDC186, KLHL24, ZNF107, SPEF2, SYNE2, ZNF587, SPATA6L, ABRAXAS1, RP11-386I23.1, ANKRD12, NFAT5, ZNF197, ZNF442, ANKRD36B, ZNF606, FYB2, RP11-536C10.3, UBR2, CCDC66, ELF2, ACSM2A, PDS5B, HEMK2, ALG11, ZNF814
